organ induction (GO:0001759)
Mus musculus, miEAA, GO Annotations indirect mature

microRNAs (39):
mmu-miR-106b-5p, mmu-miR-1192, mmu-miR-124-5p, mmu-miR-133a-3p, mmu-miR-15a-5p, mmu-miR-16-5p, mmu-miR-17-5p, mmu-miR-181a-5p, mmu-miR-185-5p, mmu-miR-1943-5p, mmu-miR-206-3p, mmu-miR-20a-5p, mmu-miR-21a-5p, mmu-miR-24-3p, mmu-miR-297b-3p, mmu-miR-29c-3p, mmu-miR-31-5p, mmu-miR-324-3p, mmu-miR-344d-3p, mmu-miR-344e-3p, mmu-miR-3473a, mmu-miR-369-3p, mmu-miR-374b-5p, mmu-miR-381-3p, mmu-miR-410-3p,
mmu-miR-466a-3p, mmu-miR-466d-3p, mmu-miR-466e-3p, mmu-miR-466n-3p, mmu-miR-467f, mmu-miR-467g, mmu-miR-495-3p, mmu-miR-539-3p, mmu-miR-669f-3p, mmu-miR-669m-3p, mmu-miR-690, mmu-miR-758-3p, mmu-miR-7b-5p, mmu-miR-882
